Organism: Homo sapiens
Source: Enrichr library ENCODE TF ChIP-seq 2015 (part 2 of 2)
Set type: target genes near binding peaks of a transcription factor in ChIP experiments
Resource: http://genome.ucsc.edu/ENCODE/downloads.html

Genes, continued:
C1GALT1C1, MSL3B, ZBTB7A, EPC2, APOOL, TAF1A, SAMM50, ZNF180, MRTO4, POGZ, KPNA5, SC5D, FCGR2C, TMEM106B, WBP1L, VCF2, EEF1AKMT2, PKIG, SRSF1, PI4K2B, ZNF511, STXBP2, FOXRED2, LOC100130992, ASF1B,
DFFA, ABT1, TSPAN17, TAF2, SLC18B1, TGFBRAP1, EVC, ZNF501, PIGT, MRPL45P2, CLPB, LRRIQ3, EXOSC1, ZNF599, ZNF276, RHOT2, ARB2A, SLC25A20, TMEM117, UGGT1, POLR1G, SLC30A9, TRMT5, PRKAB1, GTPBP4,
RMDN3, NOL12, UAP1, IL23A, POLR1H, GALNT12, GPATCH2, DNAJB9, VRK3, KLHL24, ORC5, INTS11, DYNLT3, TIMMDC1, MIR3610, YIPF1, LOC440600, MIR4470, MYO9B, SGTA, PARP8, APOBEC3F, NUBPL, YKT6, COIL,
GOSR2, HPDL, ZNF282, ZNF417, RSU1, RANBP10, POLR3GL, LINS1, PCED1A, PRPSAP1, NOPCHAP1, SLC16A3, GLI4, CHSY1, CCDC6, PIF1, GTF3A, SPATA2L, CFAP20, NT5DC3, VPS11, SLC25A36, C17orf75, B3GAT3, FAM174A,
PHYH, FAM220A, WDR70, MFSD12, IARS1, WASHC2C, EIF2B5, LOC100131234, PANX1, MRPL15, TLR7, UTP6, NOP56, TPST1, TJAP1, TIMM44, ZNF517, LOC100130691, MBTPS1, SLC35E2B, SNRPB2, COX6B1, DORIP1, PBXIP1, CDK5RAP1,
P2RY1, SELENOW, CEP72, LOC550643, EID1, SLC11A2, USP32, AMN1, RPP25L, PLA2G15, COQ10B, ZNF721, CORO1C, LRCH4, YAE1, TUG1, DNAJC13, S1PR4, PRKCB, RLF, LOC100505687, CC2D1A, ARMC6, FIP1L1, FAM66A,
TSFM, PSMD9, BTRC, TEX22, PEX3, ZNF519, POLR3F, CRYBB2P1, INIP, FAM149B1, PDSS1, PTPRC, PMS2P5, KCMF1, NOTCH2, PGS1, ARL6IP4, ZNF706, BSG, DNAJC8, GPN3, LOC643770, SLC37A4, PHF20, RABL6,
KDM4D, AP2M1, ATP8A1, NDUFB7, SDHAF4, ARL13B, SNAPC2, FSCN1, CDC25C, PRP4K, ATP5F1D, TLE3, ADAMTS6, RER1, TSLIG3C, COG4, NELFB, IFI6, CCDC93, ZNF846, TMEM126B, FDX2, CCT6A2P, C1orf35, PDK3,
ZNF226, CKAP2, HBS1L, GTF2A2, KLF16, OTUD6B, BIN3, NEURL2, RNF185, PMS2P4, PGGT1B, TEDC1, ZNF37A, AHSA1, SIK1, PHRF1, METTL14, TMC6, LOC439994, HVCN1, TRPC4AP, DUS4L, F11R, BAG1, ZNF329,
ADCK2, ABCD1, ZNF707, SPATA24, MOB2, ZNF765, ZNF615, RAPGEF6, NOP58, TBCD, SETDB2, MRPS15, RBAK, CDK11A, TOGARAM1, BIN2, LRRC58, DLGAP1-AS1, VMP1, COASY, DPM1, KIF3A, ZDHHC24, URGCP, ARHGAP45,
CAST, STX5, HAUS5, ARHGEF39, ANKRD10, LOC100506963, MBIP, SDHAP3, MCAT, PPDPF, POFUT2, NUDT9, IKZF3, RPF2, PREB, KDELR2, ZSWIM1, LOC150776, LMNA, NEU1, AACS, FAM111B, NUDT6, ATG4D, BBS4,
LOC728024, MIA3, SNORA80E, NPLOC4, DNPH1, DDX46, CENPC, DCUN1D5, DPF2, MLF2, TTK, SLC1A4, ANGPTL6, LOC100272228, ITGAL, GLDC, RNF123, SLC35G1, TTC14, PLPP1, PI4KA, SLC25A16, C15orf40, UBR3, AFG2B,
RBM25, ZNF799, COA7, MIR3615, GPATCH3, ZNF761, DOLPP1, ZNHIT3, EIF2AK2, MOB3A, TMEM53, XRRA1, DENND10, NAPB, SENP1, AKR1B1, PRELID3A, SPAG5, CCDC127, SMG8, ZSCAN16, MYO1E, RPL22, ZMYM1, LOC728743,
APOBEC3B, TMEM35B, TRIR, HERPUD2, PYGB, PPIE, LOC100131089, CERS5, TMEM115, HMBOX1, SEC22A, NRDC, BPGM, RBBP6, VEGFA, KCNN3, LATS2, RBAK-RBAKDN, FUBP1, HARS2, ARFRP1, BCS1L, CCNB1IP1, SLIRP-OT1, SLC25A53,
USF3, PLK1, PLCL2, GSTM4, FCF1, TUBB6, PFKFB2, METTL3, HLA-L, SLC35B3, GHDC, CNOT7, ANTKMT, ST6GAL1, ZNF302, CD81, ANKLE1, ZNF687, WDR31, ZNF862, DYNC2I2, ATRX, TBC1D12, WDR53, JMY,
LOC100506207, TUBA1C, TRAPPC14, RAB4A, LOC339874, FAAP100, PPP4R3A, ZNF490, MAP3K13, SRF, RAD54B, AP3B1, FANCB, PPIL4, KHDC4, ZNF593, MCMDC2, YBEY, PAK1IP1, MNAT1, SNX6, PGM2, SLC25A6, CFAP36, TMEM147,
LARS1, TTF1, EFCAB14, ADAM10, PRPSAP2, PGD, NUF2, GFOD1, SESN2, FAM111A, PCIF1, TESK2, SLC12A9, PJA2, FBXO22, CNOT10, ZNF391, DHODH, GPATCH11, SNX20, AP3S1, COPG2, MPHOSPH10, PDE1B, MYO9A,
FH, VWA8, NOD1, GRAP, LPCAT3, ZFYVE26, PRIM2, RPS7, MRPL24, LYAR, BTBD7, SLC36A1, KLF7, WDR48, PELI1, BUD13, TICAM1, SMIM26, COA6, COPE, FBXO4, BICRA, TMEM214, ALG14, TEX10,
ITSN2, STARD4, ZBED8L, NEMP1, RASSF5, GLRX5, DTL, THAP1, SNORD53, RANGAP1, TOMM40L, PLCG2, TBC1D15, SRPK1, ATP6V0B, CCNK, MARS1, ITPR1, QARS, UVSSA, DDX20, SLC35A4, EPM2A, GUSB, SEC23A,
SERP1, MYNN, LTV1, MRPS18A, ZNF324B, ACTR10, TPX2, ECHS1, CARS1, HMOX2, ID1, XAB2, AKR7A2, ERAP1, ZNF837, CCNG1, COX7B, CSTF3, TXLNG, ACTN4, ZNF844, LOC728875, CLTA, PACS2, ZNF551,
G6PC3, METTL5, POLQ, UBR1, TASOR2, NDUFB6, RALGDS, PHB1, CGAS, MAN2B2, SUPT3H, RNF20, UCK1, GPC2, COQ2, EPB41L5, UTP25, RPRD1A, SMYD2, MRPS17, KATNA1, SETD4, PIH1D1, DDX19B, HGSNAT,
APC, LRBA, TXNL4A, MFAP1, ZNF397, SCYL3, PSMG4, POLH, CABIN1, ZNF579, S100A13, ZNF586, CARD16, ORMDL1, ATF6B, C12orf60, SPPL2B, NELFA, CBX1, CCDC9, COQ5, TRAPPC2L, DDX50, NUBP2, DCTN2,
TRAPPC5, LHPP, CCL5, PLGRKT, COPS2, RNF11, ZNF460, NOM1, MZT1, ORAI3, FRMD8, SHMT1, UBE2T, RRN3, DDX60L, STOM, ZNF491, CFP, DDX31, GINS2, TRPM7, SEC24A, RECQL5, UTP18, ZNF382,
USP10, SYTL1, ANXA2, COX8A, TRIT1, NUP107, PUS7, MIR564, BCLAF1, IER5L, CENPP, PPP2R3C, DPP9, PFDN1, OASL, DNAJB6, C2CD3, NOMO1, DDX10, NHLRC4, GALNT6, ACTR5, DDX59, UBE2L3, RANBP6,
ADIPOR2, POLDIP2, DUSP1, HTATIP2, HCG25, SERINC3, SGSM3, RBIS, DCK, PRPS2, CHAF1A, CEP20, GBF1, ATXN7L3B, NF2, BRAP, EEFSEC, CARINH, DHX8, METTL18, POGLUT2, NCOA7, CIAO1, PAQR3, MTX2,
CNOT3, SLC38A6, NSL1, SLF1, FBF1, DAPP1, TMEM161A, DIS3L2, TRAIP, TOMM5, ZNF573, TNKS, VPS4A, RHOV, PIGG, EXOSC8, WAS, TADA3, XPO5, SPATA20, IQCB1, COPS6, POLG, SBDS, NOA1,
SLC37A2, RANBP3, VPS33A, NUDT16, RASA2, ATP5MF-PTCD1, ZNF321P, CEP19, CTNNBL1, LOC729234, GBE1, SNHG32, SCRN3, HDHD5-AS1, FASTKD3, CABYR, ZNF281, CEP44, IFI30, SLC25A46, PTRH2, PKN2, CTNNB1, GNPDA2, RNU4ATAC,
PPP1R13L, USP8, TOR1B, LOC145783, MUL1, CST3, IFFO1, ARAF, SLC25A44, STAM, ZNF627, RACGAP1, EXOSC4, PCNP, PGAP3, AIG1, LGALS8-AS1, ERF, TMED10, ZFAND5, IQCC, PTTG1, SMURF2, ZNF813, ZNF271P,
FAM24B-CUZD1, PPP2R5A, ITGB7, INVS, TMEM169, CDCA8, DNAJC4, NDUFAF7, SAV1, HARS1, C1orf53, ABRAXAS2, CCT4, NSUN3, HCFC2, SIRT7, MYBL2, TMEM101, SLC25A4, CLP1, IL2RB, CCDC121, PABIR3, UBE2G1, FZR1,
BEX4, GNB2, COPB1, ARMCX4, ZFX, MIEF1, LOC147804, TUBG2, NDUFB10, KLF2, SAR1B, DAGLB, CCDC124, ZAP70, TRMT1, LY9, TSNAX, TOMM34, PUM3, ZNF507, BRPF1, GNGT2, DOK2, HACL2, GPX1,
ZNF445, LRRC40, TBK1, MAP2K7, LOC401588, PSMD11, PDS5A, EXOC2, BCAT2, TMUB2, LOC286467, ZPR1, MIR611, BMS1, ATP5MF, BAG4, SGO2, ZBTB3, TAGAP, ASCC2, TSC22D4, GORAB, RNASEH2A, PPP2R1B, IL4I1,
LOC728730, UEVLD, KBTBD7, MIR3190, CPEB3, HEATR1, ROCK1, IGHMBP2, CCDC13, NDUFA7, SYCE2, LSG1, KBTBD3, ARL2-SNX15, LEO1, LOC100506930, VPS16, CCDC117, COQ10A, PPP2CB, PIDD1, ARRDC2, SCAMP2, MTRR, CD86,
SUN1, MTFMT, TPD52L2, TAPT1-AS1, TOPBP1, CYC1, VTA1, NAA16, LOC100134713, OGFOD3, ASAH2B, SF3B6, ZNF470, ZCRB1, NDUFAF6, ALDH4A1, SURF4, RFT1, APLF, SP110, METTL4, LAPTM4A, DDOST, SLC25A15, SYK,
ANXA7, ALG5, LMBRD2, FAM110A, DTYMK, LOC284408, ZC3H13, NOC4L, TRIAP1, UBE2A, ZSCAN9, TMEM203, TRAF3IP2-AS1, ELP4, ZRANB3, TFB1M, SPRING1, MON2, EXOC1, PEX11G, MIDN, HELB, KRABD5, PRPF4, KLHDC1,
KCTD21, DDX42, CSTF2, HDLBP, BORCS8, PILRB, MIR3667HG, ATP5MG, METTL25, PTDSS2, TAOK2, CFAP119, ZNF322, VAMP4, OIP5, USP21, SEC22B, CSTF1, RNFT2, DYNLL1, NEMF, C2orf68, OAT, NABP2, FAHD2B,
DNASE1L1, METTL2A, CD19, GUSBP1, IWS1, UBE2I, CLUHP3, PSMD4, MSH2, SETD6, BCKDHB, LOC100507266, TMEM175, ZNF35, DHDDS, TWNK, HNRNPA2B1, BBS2, AKAP9, SLAMF7, RNF25, PHPT1, UBXN1, ARMC7, MMAB,
STK36, IL23R, BCL2L12, ATG101, ZSCAN21, ERCC3, TIGAR, ATG14, RINT1, APAF1, KCTD5, ERP29, MIR1181, C2orf69, PIGH, RNF216, KCTD19, URB2, GALNT2, ANKRD34A, MINK1, RIOK2, ZNF878, TAF1, KHK,
SMUG1, PTGIR, RNF121, PGPEP1, EXOC5, AGPS, LTAP1, CXXC4, TSEN2, MIX23, CFAP70, KIAA1586, ZNF275, HASPIN, ZNF619, MRPL43, FAM168B, EPCIP-AS1, HSD17B11, B9D2, DNMBP, ASCC3, NT5M, CENPL, ZNF621,
USP19, ANKRD26, PPP3R1, GET1, ALDOC, MCM8, ODC1, PSPC1, LOC399815, AMZ2P1, MIR320A, GPRASP3, UHRF1, SAAL1, SELENOK, RTL8A, NAXD, MRTFA, UBA2, AIM2, ACAD10, CPSF6, UBR4, ZNF544, POLDIP3,
TMC4, EOLA2, DNAJC17, PRDX4, RUNDC1, KPNA1, DHFR, DPAGT1, LOC554206, CDKL3, NLRP1, WASHC2EP, SPESP1, LAMTOR5, DCUN1D1, SNORD18C, SYS1-DBNDD2, CLOCK, TRIM11, TADA2A, LSM7, TARS1, SKA3, UPF3B, SCAND2P,
FOSL2, FMC1, PRCC, ATOX1, SNX13, UTP4, ARL16, DNA2, NOL8, ZNF510, RAB2B, SLC39A14, IRAG2, GCNA, MINDY3, GM2A, ZNF628, INTS12, LOC100128822, CHMP2B, DCAF15, RNF4, CNTLN, CDYL2, SLC7A6OS,
ZNF350, SPIB, MST1R, HAT1, TMEM126A, CRADD, MED27, ITPKB, NEIL2, ZDHHC4, TBC1D31, FLJ36777, TMEM138, ZBTB25, USP53, MRPL9, LOC285972, MARK3, EFNA4, PRH1-PRR4, RNMT, LOC100286844, LOC730101, LOC100507246, ANXA6,
RAB11FIP1, ZNF845, MTHFS, DCP1A, HDIP1, NPRL3, JAK3, RAB3D, FAAP24, CHMP5, MTRF1L, GRINA, CCDC25, ATP6V0A1, DMWD, NOL9, CHCHD10, LIX1L, HEXA, ZNF20, LOC100507634, PTCD2, NAA38, SNX11, KAT6A,
SF3A3, DYRK3, TTC39C, RAD9A, HSPB1, COPS9, OSM, PLAGL2, AGFG2, DEPDC1B, INTS5, RNF167, COPS4, TBCE, RABGGTB, TRMT10C, UGGT2, SHKBP1, BLOC1S1-RDH5, ELP2, CLEC16A, ZNF763, CMC1, FBXO38, CRYZL1,
CYB5R4, MAPK8IP3, SUMO1P3, SLC60A2, MAP1S, FSBP, ERRFI1, SOCS3, TCEA1, GEMIN2, ACO2, SHQ1, ZNF582, KPTN, YIPF6, GNAI2, PARPBP, PEX11B, CXCR4, RCOR1, LOC100289561, YWHAQ, HBP1, CD52, EMC2,
CKS2, HAX1, COQ8B, SNORD83A, BPNT1, LRP10, PHF14, POLB, MFSD1, CXorf58, GON7, PMPCB, PCLAF, ULK1, HSPA2, RBM33, LRRC57, PRPF18, SNRPA1, EXOSC6, DGUOK, ZFP82, NANP, ADAM17, PIGA,
CPSF4, SBNO2, OBI1, PDAP1, CATSPER2P1, MRPL22, DMAP1, PAG1, TANGO2, LDAF1, TM2D2, LOC338758, BBX, ICAM3, SLIRP, STAP1, MARCHF5, PIGL, LOC100506994, G2E3, DNAJC30, ZNF585B, ZSCAN31, TK1, AMD1,
MTMR10, CYB561D1, RELT, THOC5, TM9SF3, ZKSCAN8, METTL2B, SAMD8, MIR3191, PPM1B, CHAC1, PET117, SELENOO, TATDN1, FGD2, MRNIP, FARSB, RAP2C, LINC02913, DYNC2I1, DNAJA3, RNF41, HIC1, NDUFA13, ACBD5,
SART1, DRG2, MRM3, ESF1, ZC3H11A, RANGRF, CHLSN, TBC1D13, YIF1A, MCU, ZNF233, RICTOR, PAK4, OCIAD2, SQOR, FNTA, SRFBP1, TERF2, NDUFA9, KAT6B, ZNF419, LOC729176, E2F3, ALDH18A1, NDUFV1,
CBL, PTGER4, TCEANC, NDUFS6, UBL7, CTDP1, AICDA, C12orf43, TSR3, ENPP4, NDC80, UBR7, FHIP2A, CLCN5, EXOSC7, SLC9A1, NCK1, PMF1-BGLAP, PPRC1, VPS51, LUZP1, CDC37L1, BLZF1, SH3GL1, DBF4B,
LOC654342, TRMT6, KBTBD8, COX16, CWF19L2, OSBPL8, ZNF28, MRPS6, TATDN3, ZNF696, RAD51C, GLYR1, RNF149, CNR2, VPS53, PDCD2L, CCL22, SMTN, AHCYL2, WASHC5, LOC100506714, TVP23B, IFI16, POLE2, ERLIN1,
BATF, RPP40, ZNF426, SHFL, TMEM245, SOX9, CEP120, SNRNP200, SUDS3, ZNF805, ZNF875, EIF3B, MCOLN1, ZMAT2, PHLDA3, SRP72, EIF3H, INTS1, ZNF540, MAD2L1, KATNIP, MRPL18, ACCS, DSN1, VTI1A,
ATP6AP2, LOC100287015, ANAPC10, ZNF543, PSMB7, SMAD4, VPS37C, TTC1, LOC257396, GTF2H2, PPP1CB, R3HCC1, DCPH1, NPHP1, SYAP1, ALKBH3, DNAJC18, CARMIL2, RTL8C, TRIM4, RPL23AP7, RSL24D1, CD300A, SUGP2, HGS,
KLF13, GK5, FAM32A, DCAF10, FIG4, MRPL44, MTA2, TSEN34, UNC50, ASL, NAPSB, TMEM120A, MTHFSD, XTBD1, UQCR10, CCDC157, COPS3, EIF2AK4, VTI1B, KCTD13, RGPD5, AFMID, HLA-DRB5, PEX14, TYW2,
H2BC8, FLCN, SNORD51, ZNF572, COA4, FBN1, PDCD7, POLR2I, KLHL7, CAT, HEXA-AS1, IMMP1L, CENPK, PITPNA, SNORD31, PI4K2A, BDNF-AS, TACO1, BBS1, LXN, SEC23IP, HAUS3, TARS2, ZBED8, STN1,
CERS6, QKI, POLD2, ATP6V1E1, TYW3, ANXA4, CIDEB, SNU13, ABHD2, HMGXB4, WRAP73, BAIAP2, SURF2, APTX, FAM161B, PMVK, HMGB3, SEPTIN7, DHRS1, DPP3, RCL1, VAC14, ARHGEF18, CDPF1, EME1,
ABAT, DNAAF10, ZNF343, KRABD4, PPFIA1, RASGRP1, PLAC8, LOC253039, SIVA1, HMG20A, ARHGEF5, ABHD11, RPUSD3, ZNF141, GUCD1, EMC4, SAYSD1, IPO13, PNKP, MATCAP2, YLPM1, C19orf12, DMAC2L, IFT27, ESPL1,
LIMK2, PDSS2, BCKDHA, APOBEC3G, AP3M1, MRPL33, VDAC3, SPRYD3, CFAP298, ERV3-1, FAHD1, GET3, TPRKB, ZMIZ1, ZNF484, WWP1, CDIP1, RPS19BP1, TAF5, NLRC3, REPS1, RBM28, XRCC2, PEX19, ZNF264,
MRPL45, SPAG16, CDC42SE2, PPP5C, SYS1, ZNF213, SF3B1, SLC7A5P1, LINC00526, LRRC8A, CDCA5, SLA2, TMEM273, AFTPH, MRPL27, NISCH, MAP3K7, RRP7A, ZNF773, GNPTG, ASB1, ZCCHC18, PRKAR2A, SEC61A1, FUT4,
RGS14, NUP43, NFX1, WDR45, ZNF182, SELL, SLC67A2, CALR3, ZNF16, SLFN12, MRPL38, SS18L1, TOP6BL, CRLS1, CCT3, NDUFB5, ZFP3, HYAL3, DBNL, RND1, RPA2, MCUB, RRP1B, SLC26A6, UBR2,
NDUFB9, TGFB3, UBE2V1, FDXACB1, ALG12, RFC3, CSRNP2, LOC100134368, MRTFB, AHCYL1, FBXO28, DHX29, LOC339803, CDC123, DCAF16, ERGIC3, VPS33B, PPP1R8, PEPD, XKR8, TRMT11, ZNF468, FAM219B, TSLIG2

Gene set: POLR2A GM12891 hg19
